# HUMAN IMMUNODEFICIENCY VIRUS TYPE 1, SUSCEPTIBILITY TO

Organism: Homo sapiens
Source: DisGeNET, all sources
Class: Finding

Score 0.1 to 0.3 (149):
- AIF1 (allograft inflammatory factor 1)
- ALK (ALK receptor tyrosine kinase)
- ARG1 (arginase 1)
- RHOH (ras homolog family member H)
- C2 (complement C2)
- DDR1 (discoidin domain receptor tyrosine kinase 1)
- CAV3 (caveolin 3)
- CBS (cystathionine beta-synthase)
- CDSN (corneodesmosin)
- CREBBP (CREB binding lysine acetyltransferase)
- ATF6B (activating transcription factor 6 beta)
- CYP3A4 (cytochrome P450 family 3 subfamily A member 4)
- CYP21A2 (cytochrome P450 family 21 subfamily A member 2)
- DCK (deoxycytidine kinase)
- FGF1 (fibroblast growth factor 1)
- GNL1 (G protein nucleolar 1)
- GRM5 (glutamate metabotropic receptor 5)
- GRM8 (glutamate metabotropic receptor 8)
- HLA-A (major histocompatibility complex, class I, A)
- HLA-B (major histocompatibility complex, class I, B)
- HLA-DOB (major histocompatibility complex, class II, DO beta)
- IL10 (interleukin 10)
- LTB (lymphotoxin beta)
- MICB (MHC class I polypeptide-related sequence B)
- NOTCH4 (notch receptor 4)
- OXTR (oxytocin receptor)
- PBX1 (PBX homeobox 1)
- PCNT (pericentrin)
- PIK3C2A (phosphatidylinositol-4-phosphate 3-kinase catalytic subunit type 2 alpha)
- POU2F1 (POU class 2 homeobox 1)
- POU5F1 (POU class 5 homeobox 1)
- PPP1CB (protein phosphatase 1 catalytic subunit beta)
- RPS6KA2 (ribosomal protein S6 kinase A2)
- RYR3 (ryanodine receptor 3)
- SKIC2 (SKI2 subunit of superkiller complex)
- ST14 (ST14 transmembrane serine protease matriptase)
- TAP2 (transporter 2, ATP binding cassette subfamily B member)
- TCF19 (transcription factor 19)
- TIAM1 (TIAM Rac1 associated GEF 1)
- TNF (tumor necrosis factor)
- TNXB (tenascin XB)
- VAV2 (vav guanine nucleotide exchange factor 2)
- ZNF90 (zinc finger protein 90)
- MKRN3 (makorin ring finger protein 3)
- TRIM26 (tripartite motif containing 26)
- PRRC2A (proline rich coiled-coil 2A)
- DDX39B (DExD-box helicase 39B)
- ABHD16A (abhydrolase domain containing 16A, phospholipase)
- NELFE (negative elongation factor complex member E)
- LST1 (leukocyte specific transcript 1)
- AKR7A2 (aldo-keto reductase family 7 member A2)
- CADPS (calcium dependent secretion activator)
- STX11 (syntaxin 11)
- CCRL2 (C-C motif chemokine receptor like 2)
- MAGI1 (membrane associated guanylate kinase, WW and PDZ domain containing 1)
- CYP7B1 (cytochrome P450 family 7 subfamily B member 1)
- CREB5 (cAMP responsive element binding protein 5)
- TRIM10 (tripartite motif containing 10)
- MBNL2 (muscleblind like splicing regulator 2)
- TSBP1 (testis expressed basic protein 1)
- HCP5 (HLA complex P5)
- TRIM31 (tripartite motif containing 31)
- FRMPD1 (FERM and PDZ domain containing 1)
- NCBP2 (nuclear cap binding protein subunit 2)
- CUX2 (cut like homeobox 2)
- LARS2 (leucyl-tRNA synthetase 2, mitochondrial)
- KIAA1549L (KIAA1549 like)
- ABTB2 (ankyrin repeat and BTB domain containing 2)
- NBEA (neurobeachin)
- CNTN6 (contactin 6)
- TRAV30 (T cell receptor alpha variable 30)
- RGCC (regulator of cell cycle)
- TMEM230 (transmembrane protein 230)
- C6orf15 (chromosome 6 open reading frame 15)
- IL19 (interleukin 19)
- BICRA (BRD4 interacting chromatin remodeling complex associated protein)
- KCNIP1 (potassium voltage-gated channel interacting protein 1)
- POLR1H (RNA polymerase I subunit H)
- SNHG32 (small nucleolar RNA host gene 32)
- NTM (neurotrimin)
- DNAJC27 (DnaJ heat shock protein family (Hsp40) member C27)
- REEP2 (receptor accessory protein 2)
- CCHCR1 (coiled-coil alpha-helical rod protein 1)
- SDK2 (sidekick cell adhesion molecule 2)
- FANCL (FA complementation group L)
- CDCA7L (cell division cycle associated 7 like)
- RNF130 (ring finger protein 130)
- PRDM10 (PR/SET domain 10)
- C6orf47 (chromosome 6 open reading frame 47)
- GPSM3 (G protein signaling modulator 3)
- FKBPL (FKBP prolyl isomerase like)
- COLEC11 (collectin subfamily member 11)
- SUGCT (succinyl-CoA:glutarate-CoA transferase)
- RNF39 (ring finger protein 39)
- POLR1HASP (POLR1H antisense, pseudogene)
- TSSK3 (testis specific serine kinase 3)
- LRMDA (leucine rich melanocyte differentiation associated)
- C4orf17 (chromosome 4 open reading frame 17)
- FBN3 (fibrillin 3)
- MCM8 (minichromosome maintenance 8 homologous recombination repair factor)
- IGSF21 (immunoglobin superfamily member 21)
- MOB1B (MOB kinase activator 1B)
- SMIM12 (small integral membrane protein 12)
- SLC26A7 (solute carrier family 26 member 7)
- MUCL3 (mucin like 3)
- TRPM6 (transient receptor potential cation channel subfamily M member 6)
- CCBE1 (collagen and calcium binding EGF domains 1)
- TMC4 (transmembrane channel like 4)
- PSORS1C1 (psoriasis susceptibility 1 candidate 1)
- PLD5 (phospholipase D family member 5)
- ZBTB7C (zinc finger and BTB domain containing 7C)
- DNAJC18 (DnaJ heat shock protein family (Hsp40) member C18)
- SPDYA (speedy/RINGO cell cycle regulator family member A)
- HCG27 (HLA complex group 27)
- AKNAD1 (AKNA domain containing 1)
- SLC9A9 (solute carrier family 9 member A9)
- HCG22 (HLA complex group 22)
- LINC00298 (long intergenic non-protein coding RNA 298)
- LINC00299 (long independently transcribed non-coding RNA 299)
- SLC35F4 (solute carrier family 35 member F4)
- SH3RF3 (SH3 domain containing ring finger 3)
- SFTA2 (surfactant associated 2)
- LINC00937 (long independently transcribed non-coding RNA 937)
- DRC11L (dynein regulatory complex subunit 11 like)
- MUC21 (mucin 21, cell surface associated)
- LINC00243 (long independently transcribed non-coding RNA 243)
- HCG18 (HLA complex group 18)
- HCG17 (HLA complex group 17)
- SLC2A1-DT (SLC2A1 divergent transcript)
- CLEC18B (C-type lectin domain family 18 member B)
- ZNF704 (zinc finger protein 704)
- NBPF13P (NBPF member 13, pseudogene)
- SNORA38 (small nucleolar RNA, H/ACA box 38)
- FAM229A (family with sequence similarity 229 member A)
- PSORS1C3 (psoriasis susceptibility 1 candidate 3)
- USP8P1 (USP8 pseudogene 1)
- MICA (MHC class I polypeptide-related sequence A)
- MUC22 (mucin 22)
- ATP6V1G2-DDX39B (ATP6V1G2-DDX39B readthrough (NMD candidate))
- SPRY4-AS1 (SPRY4 antisense RNA 1)
- LINC01150 (long independently transcribed non-coding RNA 1150)
- LINC00836 (long independently transcribed non-coding RNA 836)
- TSBP1-AS1 (TSBP1 and BTNL2 antisense RNA 1)
- DISC1FP1 (DISC1 fusion partner 1)
- NTM-AS1 (NTM antisense RNA 1)
- LINC02748 (long independently transcribed non-coding RNA 2748)
- LINC02251 (long independently transcribed non-coding RNA 2251)
- LINC02571 (long independently transcribed non-coding RNA 2571)
- LINC02477 (long independently transcribed non-coding RNA 2477)

UMLS: C1836230
